Gene set: mitotic G2 DNA damage checkpoint signaling
Species: Homo sapiens
Database: Harmonizome dataset GO Biological Process Annotations 2025
Link: http://amigo.geneontology.org/amigo/term/GO:0007095
Set type: biological process
Association: gene-biological process associations from curated gene annotations
Measurement: association by literature curation

Genes (31):
FZR1 CLSPN TOPBP1 DTL CHEK1 BRSK1 ZNF367 ATM BRCC3 CDK1 ABRAXAS1 ARTN MRNIP FOXN3 DONSON UIMC1 CDK5RAP3 PLK1 RINT1 MRE11 CDPF1 TAOK2 BABAM1 TAOK1 NOP53
TICRR BRCA1 BLM BABAM2 TAOK3 TRIM39
